Set: pallidal part of olfactory tuberculum
Species: Mus musculus
Database: Enrichr library Allen Brain Atlas
Set type: genes expressed above or below the brain average in a brain structure
Resource: http://www.brain-map.org/

Up-regulated or higher (301):
Qpct, Slc4a11, Iapp, Bik, Dnajb4, Nfe2, Sntg2, Htr5a, Cckar, Gtf2e2, Wnk4, Mst1r, Rhebl1, Runx3, Ccm2, Pdyn, Bcr, Lmbr1l, Sh2d5, Dek, Wnt2, Flt3l, Itga9, Gnrh1, Isl1,
Icos, Mro, Tesc, Slc26a5, Abcg2, Pou3f4, Eppin, Magt1, Riok1, B3gnt2, Nanos1, Gng7, Irak3, Lingo3, Aspn, Tmem213, Meltf, Tmcc3, Morn3, Entpd1, OR1S1, Cacna2d3, Col9a3, C1qtnf7, C19ORF47,
Plac1, Cdh16, Crisp2, Ints12, Sh3rf2, Ltbr, Llph, Rps6ka5, Trps1, Rps6ka3, Il2rg, Ccrl2, Tmem125, Bcl11b, Filip1, Cdk20, Mchr1, Crybg3, Tcf21, Haus4, Rps6ka4, Btaf1, Pbld1, Dmrtb1, Cdhr3,
Cacna1h, Zbtb8os, Pde10a, Cav1, Stil, Tiam1, Gpr88, Nts, Snip1, Gpr149, Vwa2, PCDHGB3, Mageb16, Pde7b, Itga5, Adra2c, Strn, Kcna5, Cbr3, Gucy1a1, G3bp1, Adcy5, Ca11, Mzt1, Pou2af1,
Spata13, Gpr65, Rnpepl1, Calr3, Dlx6, C10ORF10, Papolb, Serpina9, Tbc1d16, Nupr1, Dnaaf19, Arr3, Prss46, Zswim6, Hfm1, Rgs20, Pde6a, Chmp1b, UGT2B10, Kpna7, Capn9, Rasd2, Slamf9, Actl7a, Gpr6,
Smurf2, Fxyd4, Tasp1, Fbxo8, Mc4r, Wbp4, Pgm3, Arg2, Mep1a, Dnmbp, Ralgps2, Pirt, Rubcnl, Ebf4, Ric8b, Chn2, Kcnj2, Tac1, Drd1, Matn1, Sema5b, Slc43a1, Cxcl13, Zscan12, Slc39a2,
Fastkd5, Lenep, Krt14, Ung, Tcf15, Hoxd3, Cnga1, Snx20, Kif18a, Arhgap10, Efhc2, Gucy2d, Chst2, Zfp217, Atf1, Myo1b, Zfp516, Rps6kl1, Lrrk2, Wfs1, Erlin1, Cux2, Ppp1r2, Pde8b, Smyd1,
Tmem38b, Nrp2, Pcdha6, Arl11, Heg1, Pttg1ip, Slc1a7, Dcbld1, Nup43, F2, Gpbar1, Ankrd60, Lhx6, Rwdd2b, Drd2, Fasl, Ccnb1, Arl13b, Cryba1, Crem, Drd3, Gpr83, Cox15, Inf2, Gabrd,
Sele, Snx25, Fcer2a, Adora2a, Cyp26a1, Oprk1, Aldh18a1, Zfp770, Syde2, Vil1, Zbed3, Sertad4, Nuf2, Rps13, Arglu1, Slc25a32, CYP3A7, Cmtm7, Pebp4, Hhipl1, Fbxo36, Spats1, Cd3d, Sall1, Ryr1,
Cdc42ep3, Prr15l, Ddb2, Lipi, Ttc29, Acy1, Pard3, Ssh2, Slpi, Kcnip2, C6ORF211, Rgs9, Wdpcp, Upb1, Tacr1, Ptgr1, Cdk19, Srpx, Vrk2, Pitpnm2, Psapl1, Tmtc1, Htr1b, Efhc1, Lrrtm3,
Dmrt1, Sytl5, Tbc1d8, Eaf2, Uhrf1, Garin1b, Slc22a1, Gcnt3, Nr2c2ap, Spryd4, Tomm70a, Smg5, Otof, Tmem88, Trim21, Rarb, Gcat, Padi4, Sh2b2, Robo1, Rem2, Nphp1, Flrt3, Gprin3, Guca1a,
Chrm4, Cnfn, Slc12a1, SLC22A24, Hoxc8, Tmem239, Pcdhga7, Gsg1l, Ppp1r7, Or10p1, Chad, Kcne4, Itgav, Slc22a3, Rasgrp2, Kprp, Itgb8, Zfat, Gnal, C12ORF50, Osbpl8, MGC50722, Pik3c2b, Epx, Srd5a2,
Pold1

Down-regulated or lower (300):
Acad9, Col15a1, Bach2, Odf2, Spag5, Cox7b, Rab44, Nckipsd, Zeb2, Crls1, Hspd1, Veph1, Lmo4, Grik1, Polh, Dmac2l, Prdm6, Psma5, Mapk11, Aco2, Cast, Aktip, Fbxl17, Pid1, Anln,
Paqr8, Gga3, Zbtb42, Wwox, Dap3, Prdm5, CTSV, Cxcl3, Nde1, Kcna2, Laptm4a, Selenop, Selenon, Kctd3, Caskin1, Col5a3, Bcap31, Atxn2l, Fgfr2, Cd63, Fam234a, Tbkbp1, Mafk, Akr7a5, Slc37a2,
Crkl, Aatk, Stat6, Nrn1, Uqcr11, Ank, Prox1, Dock9, C16ORF58, Insig1, Des, Fggy, Hspa8, Stx3, Os9, Rbm11, Slc46a2, Dydc2, Scg3, Astn2, Nudt14, Igfbp5, Mast1, Edil3, Septin7,
Sparcl1, Jam3, Nol10, C5ORF51, Tmem145, Jund, Glb1, Maea, Stk25, Ndufs3, C17ORF62, Mtrr, Snx31, Dstn, Usp54, KIAA0930, Glis3, Cd93, Prpf40b, Tmt1a, Zdhhc5, Tubb2b, Pfdn2, Klhl14, Vapb,
Ate1, Klhl22, Mars2, Ntrk3, Tmem150c, Itpk1, Polr2a, Clk3, Pcdhgc4, Cib2, Efna5, C11ORF74, Bcat1, Cldn9, Tulp4, Tle6, Ywhaq, Trim3, Atp10a, Ly6e, Adcyap1, Gria4, Zmat2, Itsn1, Nsun6,
Sfn, Fasn, Hes3, Ephb6, Fam161b, Phgdh, Ebf3, Sox5, Bend6, Usp42, Ppm1a, Gls, Abhd8, Adipor2, Clec11a, Rwdd2a, Ift81, Ltn1, Hdac7, Slit2, Stmn2, Fgf23, Cdh22, Hdx, Lynx1,
Clk1, Clec1a, Pkdrej, Snapc3, Ulbp1, Scarb2, Erp44, Hsp90b1, Cd81, Smyd2, Bloc1s1, Prep, Sqle, Ift46, Cnn3, Cadm3, Klhdc10, Vit, Rabac1, Wscd1, Chgb, Tyw2, Psme3ip1, Tbce, Xbp1,
Kif7, Ctps1, Kif5a, Pla2g7, Kifap3, Slc2a8, Hexd, Pgap4, Best1, Oat, Elavl1, Smad7, Cmas, Pcyox1, Cct8, Dip2a, Bcl2l2, Npdc1, Ndufc1, Glrb, Rab3d, Mocs3, Capns1, Gprasp1, Tubd1,
Rgs5, Dcn, Lrrc36, Synj2, Cngb3, Rhbdl1, Daam2, Lsamp, Acsl6, Sirt2, Hes7, Tmem59l, Nfasc, Mmaa, Decr2, Nme5, Mpdz, TAZ, Ipo5, Tie1, Ddx3x, Unc5b, Lig3, Syce1, Rnf13,
Fxyd7, Rragc, Adamtsl2, Lamp1, Fgf13, Ankrd24, Scnm1, Zbtb4, Kif5c, Stard4, Nars1, Aifm3, Phkb, Wsb1, C2ORF72, Adrm1, Gnas, Ctbp1, Nap1l3, Cd82, Khdrbs2, Adprh, Thy1, Slc22a15, Pcdhga2,
Psmc1, Bola1, Marchf11, Agpat4, Cacna1g, Slc35b1, SERPINA3, Flt3, Klc1, Sdcbp, Kndc1, Adam30, Gtf2a1, Anxa11, Gpm6a, Tfam, Csf1, Rpp25, Tmem39a, ZNF395, Pex5l, Nol4, Iqsec1, Gpr179, Scand1,
Fgf16, Grm2, Wdr77, Limk1, Cdk5rap2, Dnajc6, Atp6v1a, Ets1, Abca2, Pus7l, Htra2, Atp6v1g2, Trim66, Dand5, Ctif, Prdx1, Tmem25, Klhdc3, Grp, Rab4b, Pkd2l1, Mageh1, Adamts2, Fnbp1, Ring1
